Organism: Candida albicans SC5314
Source: Gene Ontology annotations
Aspect: biological process
Evidence codes: IBA biological aspect of ancestor; IDA direct assay; IMP mutant phenotype

Genes annotated directly (8):
- HIP1 (Hip1p): acts upstream of or within, IMP PMID:28028545 | involved in, IBA
- GAP1 (Gap1p): acts upstream of or within, IDA PMID:21764911; IMP PMID:28028545 | involved in, IBA
- GAP2: acts upstream of or within, IMP PMID:28028545 | involved in, IBA
- GAP6 (Gap6p): acts upstream of or within, IMP PMID:28028545 | involved in, IBA
- SSY1 (Ssy1p): acts upstream of or within, IMP PMID:28028545 | involved in, IBA
- ALP1 (Alp1p): acts upstream of or within, IMP PMID:21507960 | involved in, IBA
- GAP4 (Gap4p): acts upstream of or within, IMP PMID:28028545 | involved in, IBA
- GAP5 (Gap5p): acts upstream of or within, IMP PMID:28028545 | involved in, IBA

Genes annotated directly: involved in, IBA (23):
CAALFM_C305460WA, MUP1, CAALFM_C604110WA, GNP2, CAN1, CAALFM_C302870CA, CAN3, CAALFM_C113130CA, AGP2, AVT4, AAP1, PUT4, CAALFM_C303230CA, AGP3, CAALFM_C501470CA, GNP1, GNP3, CAALFM_C700630CA, CAN2, DIP5, AVT7, CAALFM_C106000WA, LYP1

Further genes annotated to more specific terms (10):
AGC1, ARG11, CAALFM_C303690WA, CAALFM_C402080WA, CAALFM_C403700WA, CAALFM_CR04610CA, CAALFM_CR04920WA, CAALFM_CR05480WA, YMC1, YMC2

GO term: amino acid transmembrane transport
The process in which an amino acid is transported across a membrane.
Identifier: GO:0003333
Synonyms: amino acid membrane transport
Parent terms: is a amino acid transport; is a transmembrane transport
Child terms with annotated genes: aspartate transmembrane transport (2); amino acid transmembrane export from vacuole (3); amino acid transmembrane import into vacuole (2); vacuolar amino acid transmembrane transport (1); proline transmembrane transport (1); amino acid import across plasma membrane (3); L-alpha-amino acid transmembrane transport (13); asparagine transmembrane transport (1); isoleucine transmembrane transport (1); glycine import into mitochondrion (1); basic amino acid transmembrane transport (7)
